Organism: Mus musculus
Source: MSigDB 2026.2.Mm, GO biological process

Members (10):
Shh, Sox9, Sox8, Rab37, Notch1, Dlx2, Crx, Cntf, Casz1, Dlx1

Set: GOBP_REGULATION_OF_PHOTORECEPTOR_CELL_DIFFERENTIATION
regulation of photoreceptor cell differentiation
Exact source: GO:0046532
